Organism: Homo sapiens
Source: ChEA3 tissue library, heart
Content: genes co-expressed with the factor in samples of this tissue

Co-expressed genes (300):
TFAP2A, SH2D7, MTATP8P1, AC009245.3, CCDC74BP1, ATP6V1C2, DEGS2, NACA4P, RP11-758I14.3, GTF2IRD1P1, HOXA13, B3GNT4, CNTD1, CATSPERH, RP11-290O12.1, POU5F1B, MMACHC, RP11-341N2.5, CST4, RSPO2, TTC22, RPL23AP57, RPL23AP61, BRF2, RSPH9,
CAPN12, CIMIP2A, RNASEK-C17orf49, FOXP3, FSCN3, RP11-356M20.2, DDTL, RPS19, GS1-393G12.13, GPR37L1, FOXQ1, GS1-309P15.4, S100Z, RPS28, PITX1, P2RY11, RPL10AP6, RPL37A, P2RX5-TAX1BP3, EIF5AL1, HPCA, AP000568.2, APOC1P1, GATC, RPL17-C18orf32,
CLDN10, C1orf56, RPL23AP31, RPL12P13, RAD9A, RPS23, PABPC3, RP11-468E2.2, CMTM7, RP11-312J18.5, SLC19A1, CLEC1B, CXCL14, RPL31P11, CLDN22, EGFL6, CRH, KMO, CTD-2192J16.22, GCC1, RPLP1, SYCE1L, EME1, MED15P9, B3GAT2,
RPS27A, DEFA6, NKAIN4, CLUL1, SLC30A8, DLX5, RPL21P134, RPS2P7, ATP12A, RP11-350G24.2, RPL23AP38, RP1-292B18.1, HPGD, TBCA, PDZD7, KLLN, ERN2, NEUROD1, CCDC152, CENATAC, RP11-529J17.3, RPS14, LDLRAD2, RP11-561B11.2, PFDN4,
NAP1L1P3, SNX22, GSTA3, DOC2A, XAGE2, DAQB-143M3.10, PRICKLE4, RNF39, EGFL8, RP11-179A10.2, SNRPB2, NUDT17, GPR87, CABP7, AMZ2P1, GPR83, PSMC1P10, RP11-112J1.1, RP1-296G17.3, HMGN1P38, TXNDC17, GRIN3B, RPL34, RPL36A, DMRT1,
C5orf63, RPS2P55, FIMP1, GGACT, RPL38, SNRPF, CENPW, PRAC1, FAM133DP, PROSER2, NUCKS1P1, PLD4, SST, EPSTI1, S100A14, PDGFA, NR1I3, SYCP3, HMGB1P5, LRRC75A, RP5-928E24.4, SPAG8, XXBAC-BCX105D18.9, AL928654.7, EIF2S2P3,
CTB-96E2.2, RP11-804M7.1, TVP23A, RPA3, OXGR1, TRMT112, BEX5, CTSE, TOMM20L, PTRHD1, RP1-190J20.2, RP11-38O23.4, XCL1, CAMLG, RPS26, RPL37, ZNF736P9Y, MAGEA3, UNC93A, SEM1, RPL35A, DMRTA2, RP11-367E12.4, CASKIN1, TMEM79,
COMMD6, HOXD11, PCMTD1P7, PPT2-EGFL8, RPL31, NECTIN4, DPP10, TREH, ARSG, NSA2, SPATS2L, SNRPG, RP11-366M4.1, ZNF428, IL18BP, DPPA3, RP11-435I10.4, MCMDC2, SDR16C5, RPS6P22, NEUROD2, CCN6, FRG1DP, GLCCI1, PHLDA2,
RPS27L, RP11-49K24.6, DLX6, RBIS, GATA3, TMA7, CETN3, PAGE4, TMEM92, CLVS1, AGBL5, EIF2S2, NOG, TMEM229A, TNIP3, NSUN5P2, GPR62, FGF20, RPS3, BOLA2, ECEL1P2, FGF23, SPDYA, RPSAP48, PCDH11Y,
RPL41, HOXD13, CALY, PCDHA5, CNIH4, CTD-2062F14.2, PRSS16, SNX6P1, RP11-1099M24.7, SERP1, C1D, PLAC8, POLR2E, LENG9, TSEN34, SLC4A5, PHYKPL, TPM4P1, PCDHA12, CCNI2, SUPT3H, RPS6P12, HSH2D, SRP14, ST13P12,
CD72, TFPI2, TMA16, TOMM7, RPL27A, NLRP8, BLOC1S2, BRD7P2, PTCD1, RPL31P63, RP11-315D16.2, UPF3AP2, AC010733.5, RPS21, POMP, EEF1A1P25, RP4-583P15.15, PET100, ACOT4, CST6, NPC2, GSTA2, TNFSF15, SNRNP27, SETD6,
PCMTD1P2, AC005795.1, AP4M1, RASSF6, WNT16, AC133965.1, BASP1, SLC6A15, LSM8, SMCO3, AICDA, METTL5, IER3IP1, AJAP1, LYPD4, CTC-479C5.12, TMEM200B, ARG2, PAICSP7, CNNM2, NODAL, RPSAP4, RP11-486M3.3, BLOC1S4, SMAGP

Transcription factor: ZBED2 (zinc finger BED-type containing 2)
